Organism: Homo sapiens
Source: miEAA, miRTarBase mature

microRNAs (2):
hsa-miR-122-5p, hsa-miR-148b-3p

microRNA set: MT4
